Organism: Danio rerio
Source: Alliance of Genome Resources disease annotations
Evidence codes: IEA electronic annotation

Associated genes (1):
- vkorc1 (vitamin K epoxide reductase complex, subunit 1): implicated via orthology, IEA based on VKORC1 (Hsa)

Disease: combined deficiency of vitamin K-dependent clotting factors 2
A hereditary combined deficiency of vitamin K-dependent clotting factors that has material basis in homozygous or compound heterozygous mutation in the VKORC1 gene on chromosome 16p11.2.
Identifier: DOID:0112174
Synonyms: combined deficiency of vitamin K-dependent clotting factors, type 2; VKCFD2
Parent terms: is a autosomal recessive disease; is a hereditary combined deficiency of vitamin K-dependent clotting factors; is a Coagulation Protein Disorders
